Organism: Homo sapiens
Source: Enrichr library GO Biological Process 2026
Set type: genes annotated to a Gene Ontology biological process
Resource: http://www.geneontology.org/

Genes (121):
- TMEM198 (transmembrane protein 198)
- JRK (Jrk helix-turn-helix protein)
- WNT5B (Wnt family member 5B)
- PPP2R3A (protein phosphatase 2 regulatory subunit B''alpha)
- USP8 (ubiquitin specific peptidase 8)
- LRRK2 (leucine rich repeat kinase 2)
- PIN1 (peptidylprolyl cis/trans isomerase, NIMA-interacting 1)
- SFRP2 (secreted frizzled related protein 2)
- TGFB1 (transforming growth factor beta 1)
- LGR4 (leucine rich repeat containing G protein-coupled receptor 4)
- DDX3X (DEAD-box helicase 3 X-linked)
- TERT (telomerase reverse transcriptase)
- ADGRA2 (adhesion G protein-coupled receptor A2)
- PPM1N (protein phosphatase, Mg2+/Mn2+ dependent 1N (putative))
- CSNK1E (casein kinase 1 epsilon)
- JUP (junction plakoglobin)
- ATP6AP2 (ATPase H+ transporting accessory protein 2)
- SFRP1 (secreted frizzled related protein 1)
- ZBED3 (zinc finger BED-type containing 3)
- LGR5 (leucine rich repeat containing G protein-coupled receptor 5)
- TRPM4 (transient receptor potential cation channel subfamily M member 4)
- DKK2 (dickkopf Wnt signaling pathway inhibitor 2)
- DAPK3 (death associated protein kinase 3)
- CDH3 (cadherin 3)
- CSNK2A1 (casein kinase 2 alpha 1)
- PLEKHA4 (pleckstrin homology domain containing A4)
- SMURF2 (SMAD specific E3 ubiquitin protein ligase 2)
- XIAP (X-linked inhibitor of apoptosis)
- COL1A1 (collagen type I alpha 1 chain)
- ZEB2 (zinc finger E-box binding homeobox 2)
- CRBN (cereblon)
- BMAL1 (basic helix-loop-helix ARNT like 1)
- HSP90B1 (heat shock protein 90 beta family member 1)
- RUVBL1 (RuvB like AAA ATPase 1)
- SEMA5A (semaphorin 5A)
- NEK4 (NIMA related kinase 4)
- KANK1 (KN motif and ankyrin repeat domains 1)
- CCDC134 (coiled-coil domain containing 134)
- BMP2 (bone morphogenetic protein 2)
- RSPO1 (R-spondin 1)
- USP47 (ubiquitin specific peptidase 47)
- SMARCA4 (SWI/SNF related BAF chromatin remodeling complex subunit ATPase 4)
- PCDH11Y (protocadherin 11 Y-linked)
- RPS12 (ribosomal protein S12)
- WDR20 (WD repeat domain 20)
- WNK2 (WNK lysine deficient protein kinase 2)
- USP34 (ubiquitin specific peptidase 34)
- NRBP1 (nuclear receptor binding protein 1)
- TNKS (tankyrase)
- GSKIP (GSK3B interacting protein)
- NRARP (NOTCH regulated ankyrin repeat protein)
- TBL1X (transducin beta like 1 X-linked)
- EGFR (epidermal growth factor receptor)
- WNT3A (Wnt family member 3A)
- PTK7 (protein tyrosine kinase 7 (inactive))
- WLS (Wnt ligand secretion mediator)
- TBL1XR1 (TBL1X/Y related 1)
- MACF1 (microtubule actin crosslinking factor 1)
- VCP (valosin containing protein)
- HHEX (hematopoietically expressed homeobox)
- USP46 (ubiquitin specific peptidase 46)
- CSNK1G3 (casein kinase 1 gamma 3)
- TLR2 (toll like receptor 2)
- RNF146 (ring finger protein 146)
- CSNK1D (casein kinase 1 delta)
- DACT1 (dishevelled binding antagonist of beta catenin 1)
- ATP6V0C (ATPase H+ transporting V0 subunit c)
- WDR48 (WD repeat domain 48)
- WNK3 (WNK lysine deficient protein kinase 3)
- TNKS2 (tankyrase 2)
- PPM1B (protein phosphatase, Mg2+/Mn2+ dependent 1B)
- DISC1 (DISC1 scaffold protein)
- GPC3 (glypican 3)
- CDC73 (cell division cycle 73)
- CCAR2 (cell cycle and apoptosis regulator 2)
- UBR5 (ubiquitin protein ligase E3 component n-recognin 5)
- SOX4 (SRY-box transcription factor 4)
- PRDM15 (PR/SET domain 15)
- SCEL (sciellin)
- SULF1 (sulfatase 1)
- SPIN4 (spindlin family member 4)
- WNK1 (WNK lysine deficient protein kinase 1)
- UBE2B (ubiquitin conjugating enzyme E2 B)
- SALL1 (spalt like transcription factor 1)
- RSPO3 (R-spondin 3)
- GID8 (GID complex subunit 8 homolog)
- AMER1 (APC membrane recruitment protein 1)
- NRBP2 (nuclear receptor binding protein 2)
- SBNO1 (strawberry notch homolog 1)
- FAM53B (family with sequence similarity 53 member B)
- SPIN1 (spindlin 1)
- DAAM2 (dishevelled associated activator of morphogenesis 2)
- LRRK1 (leucine rich repeat kinase 1)
- LYPD6 (LY6/PLAUR domain containing 6)
- TMEM132A (transmembrane protein 132A)
- NKD1 (NKD inhibitor of Wnt signaling pathway 1)
- ZRANB1 (zinc finger RANBP2-type containing 1)
- EGF (epidermal growth factor)
- FGFR2 (fibroblast growth factor receptor 2)
- DEPDC1B (DEP domain containing 1B)
- RNF220 (ring finger protein 220)
- BAMBI (BMP and activin membrane bound inhibitor)
- POU5F1 (POU class 5 homeobox 1)
- FZD9 (frizzled class receptor 9)
- CSNK1G1 (casein kinase 1 gamma 1)
- CAPRIN2 (caprin family member 2)
- NFKB1 (nuclear factor kappa B subunit 1)
- SKI (SKI proto-oncogene)
- RSPO4 (R-spondin 4)
- ILK (integrin linked kinase)
- ATP6V1C2 (ATPase H+ transporting V1 subunit C2)
- LGR6 (leucine rich repeat containing G protein-coupled receptor 6)
- TMEM9 (transmembrane protein 9)
- GPC5 (glypican 5)
- PPM1A (protein phosphatase, Mg2+/Mn2+ dependent 1A)
- RSPO2 (R-spondin 2)
- CSNK1G2 (casein kinase 1 gamma 2)
- FRAT1 (FRAT regulator of Wnt signaling pathway 1)
- LBX2 (ladybird homeobox 2)
- SULF2 (sulfatase 2)
- SFRP4 (secreted frizzled related protein 4)

Gene list: Positive Regulation of Wnt Signaling Pathway (GO:0030177)
